GO term: JUN kinase binding
Species: Rattus norvegicus
Database: Gene Ontology annotations
Description: Binding to JUN kinase, an enzyme that catalyzes the phosphorylation and activation of members of the JUN family.
Identifier: GO:0008432
Synonyms: JNK binding
Parent terms: is a protein kinase binding
Aspect: molecular function
Evidence codes: IBA biological aspect of ancestor; IEA electronic annotation; IMP mutant phenotype; IPI physical interaction; ISO sequence orthology; ISS sequence or structural similarity

Genes annotated directly (15):
- Atn1 (atrophin 1): enables, IMP PMID:12812981
- Daxx (death-domain associated protein): enables, IPI with Mapk8 PMID:18932217
- Dusp10 (dual specificity phosphatase 10): enables, IEA; ISO
- Dusp16 (dual specificity phosphatase 16): enables, IEA; ISO
- Gstp1 (glutathione S-transferase pi 1): enables, ISS; ISO
- Hes1 (hes family bHLH transcription factor 1): enables, IPI with Mapk8 PMID:22302822
- Kif5b (kinesin family member 5B): enables, IPI with Mapk8 PMID:18932217
- Mad2l2 (mitotic arrest deficient 2 like 2): enables, ISS; ISO
- Map3k1 (mitogen-activated protein kinase kinase kinase 1): enables, IPI with Mapk9 PMID:16006144
- Mapk8ip1 (mitogen-activated protein kinase 8 interacting protein 1): enables, IPI with Mapk8 PMID:17348686; IPI with Mapk9 PMID:17348686; IBA
- Mapk8ip2 (mitogen-activated protein kinase 8 interacting protein 2): enables, IBA
- Mapk8ip3 (mitogen-activated protein kinase 8 interacting protein 3): enables, IBA; ISO
- Ptk2 (protein tyrosine kinase 2): enables, ISO
- Rnf13 (ring finger protein 13): enables, ISS; IEA; ISO
- Spag9 (sperm associated antigen 9): enables, IBA; ISO
